# PMC9638763-main.nxml--Down-regulated Gene

Organism: Homo sapiens
Source: Enrichr library Rummagene signatures
Set type: gene sets mined from supplementary tables of open-access papers
Resource: https://rummagene.com/

Labelled down (41):
ALDH1L2, ALPG, ALPI, ALPP, AMIGO2, ARHGAP23, ARRDC4, BEX1, BEX2, CASK, CATSPERZ, CAVIN3, CCDC85A, CXCR4, ECHDC2, FSTL1, GNG11, GSTT2, GSTT2B, GUCY1A1, HSPB3, IFIT1, IFIT1B, IGF2, IGFBP1,
INHBA, KRT33A, KRT80, LCN2, LGALS2, LHFPL6, NIBAN1, NNMT, NUPR1, PCP4, SYBU, TCEAL8, TFF1, TFF2, TXNIP, VIM

Study: PMC9638763
